Organism: Homo sapiens
Source: Orphanet rare diseases and associated genes

Associated genes (1):
- PRDM8 (PR/SET domain 8): disease-causing germline mutation(s), PMID:22961547

Disease: PRDM8-related progressive myoclonus epilepsy
A rare genetic progressive myoclonic epilepsy characterized by childhood onset of progressive dysarthria, myoclonus, ataxia, seizures, and cognitive decline. The disease takes a protracted course with patients surviving into adulthood, developing signs and symptoms like psychosis with outbursts of prolonged agitation and screaming, spasticity and hyperreflexia, confusion, mutism, and incontinence. There are no visual disturbances. Muscle biopsy shows numerous periodic acid-Schiff-positive inclusions, so-called Lafora bodies.
Identifier: ORPHA:324290
Parent terms: is a Progressive myoclonic epilepsy
